# rough endoplasmic reticulum membrane

Organism: Arabidopsis thaliana
Source: Gene Ontology annotations
Aspect: cellular component
Evidence codes: IEA electronic annotation; ISS sequence or structural similarity

The lipid bilayer surrounding the rough endoplasmic reticulum.

Genes annotated directly (1):
- SETH2 (UDP-Glycosyltransferase superfamily protein): located in, ISS; IEA

Further genes annotated to more specific terms (13):
AT5G60460, AT4G30600, SEC61 BETA, AT5G50460, AT1G78720, AT5G05670, AT3G60540, AT2G34250, AT3G48570, ATERDJ2A, AT4G24920, AT2G18770, ATERDJ2B

Identifier: GO:0030867
Synonyms: RER membrane; rough ER membrane
Parent terms: is a endoplasmic reticulum membrane; is a bounding membrane of organelle; part of rough endoplasmic reticulum
Child terms with annotated genes: signal recognition particle receptor complex (3); endoplasmic reticulum Sec complex (2); translocon complex (8)
